Phenotype: somite 14
Species: Danio rerio
Database: ZFIN single-gene phenotypes, by affected structure or process
Description: Undifferentiated mesodermal component of early trunk segment 14 or metamere, derived from paraxial mesoderm; forms the myotome, sclerotome and perhaps dermatome.
Identifier: ZFA:0000726
Parent terms: is a somite
Aspect: zebrafish anatomy

Genes whose perturbation gives this phenotype (3):
- chrd (chordin): (dorso-medial margin fused with somite 14 dorso-medial margin) chrd<tt250/tt250> ZDB-PUB-970210-8; (increased size) chrd<tt250/tt250> ZDB-PUB-970210-8; (dorso-medial margin fused with somite 14 dorso-medial margin) chrd<tm84/tm84> ZDB-PUB-970210-8; 1 more
- her7 (hairy and enhancer of split related-7): (somite border amorphous) her7<hu2526/hu2526> ZDB-PUB-120702-50
- supt6h (SPT6 homolog, histone chaperone and transcription elongation factor): (aplastic) supt6h<sbu2/sbu2> ZDB-PUB-070629-6
